Organism: Homo sapiens
Source: Gene Ontology annotations
Aspect: biological process
Evidence codes: IBA biological aspect of ancestor; IDA direct assay; IEA electronic annotation; IMP mutant phenotype; TAS traceable author statement

Genes annotated directly (7):
- ALDOA (aldolase, fructose-bisphosphate A): involved in, IMP PMID:14615364; IEA
- KHK (ketohexokinase): involved in, IDA PMID:12941785; IEA; IBA
- ALDOC (aldolase, fructose-bisphosphate C): involved in, TAS PMID:3105602
- FBP1 (fructose-bisphosphatase 1): involved in, TAS PMID:7558035; IEA
- ALDOB (aldolase, fructose-bisphosphate B): involved in, IMP PMID:3383242; IEA
- FBP2 (fructose-bisphosphatase 2): involved in, TAS PMID:9678974; IEA
- PFKFB2 (6-phosphofructo-2-kinase/fructose-2,6-biphosphatase 2): involved in, TAS PMID:9652401

Further genes annotated to more specific terms (4):
AKR1B1, GLYCTK, SORD, TKFC

GO term: fructose metabolic process
The chemical reactions and pathways involving fructose, the ketohexose arabino-2-hexulose. Fructose exists in a open chain form or as a ring compound. D-fructose is the sweetest of the sugars and is found free in a large number of fruits and honey.
Identifier: GO:0006000
Synonyms: fructose metabolism
Parent terms: is a hexose metabolic process
Child terms with annotated genes: fructose catabolic process (3); fructose biosynthetic process (2)
